Idiopathic ventricular fibrillation
Homo sapiens, Orphanet rare diseases and associated genes

A rare, genetic, cardiac rhythm disease characterized by ventricular fibrillation in the absence of any structural or functional heart disease, or known repolarization abnormalities. The presence of J waves is associated with a higher risk of nocturnal ventricular fibrillation events and a higher risk of recurrence.

Identifier: ORPHA:228140
Parent terms: is a Genetic cardiac rhythm disease

Associated genes (2):
- DPP6 (dipeptidyl peptidase like 6): disease-causing germline mutation(s), PMID:19285295 PMID:21512816
- SCN5A (sodium voltage-gated channel alpha subunit 5): disease-causing germline mutation(s), PMID:10940383
